microRNA set: peptide hormone binding (GO:0017046)
Species: Homo sapiens
Database: miEAA, GO Annotations indirect mature

microRNAs (429):
hsa-miR-5094, hsa-miR-6130, hsa-miR-887-5p, hsa-miR-1271-3p, hsa-miR-6077, hsa-miR-4327, hsa-miR-5692a, hsa-miR-149-3p, hsa-miR-219b-3p, hsa-miR-3667-3p, hsa-miR-548h-5p, hsa-miR-4271, hsa-miR-7974, hsa-miR-19b-3p, hsa-miR-4780, hsa-miR-95-5p, hsa-miR-8075, hsa-miR-15b-5p, hsa-miR-503-5p, hsa-miR-31-3p, hsa-miR-6133, hsa-miR-518a-5p, hsa-miR-548e-3p, hsa-miR-424-5p, hsa-miR-6872-3p,
hsa-miR-5571-5p, hsa-miR-6819-5p, hsa-miR-500b-3p, hsa-miR-541-5p, hsa-miR-8063, hsa-miR-548ad-5p, hsa-miR-3913-5p, hsa-miR-3941, hsa-miR-518c-5p, hsa-miR-5581-3p, hsa-miR-944, hsa-miR-4478, hsa-miR-3689d, hsa-miR-6873-3p, hsa-miR-6765-5p, hsa-miR-6791-5p, hsa-miR-4311, hsa-miR-548ap-3p, hsa-miR-30c-1-3p, hsa-miR-484, hsa-miR-548ay-5p, hsa-miR-4649-3p, hsa-miR-4433b-5p, hsa-miR-4279, hsa-miR-1296-3p,
hsa-miR-6129, hsa-miR-107, hsa-miR-130b-3p, hsa-miR-365a-3p, hsa-miR-4801, hsa-miR-7846-3p, hsa-miR-6088, hsa-miR-548ae-5p, hsa-miR-4505, hsa-miR-1976, hsa-miR-5701, hsa-miR-5787, hsa-miR-6880-5p, hsa-miR-6726-3p, hsa-miR-548d-3p, hsa-miR-483-3p, hsa-miR-525-3p, hsa-miR-4524a-5p, hsa-miR-6840-3p, hsa-miR-6746-5p, hsa-miR-1910-3p, hsa-miR-6127, hsa-miR-365b-3p, hsa-miR-1229-5p, hsa-miR-548az-3p,
hsa-miR-6499-3p, hsa-miR-4638-3p, hsa-miR-4422, hsa-miR-4731-3p, hsa-miR-584-5p, hsa-miR-559, hsa-miR-4308, hsa-miR-497-5p, hsa-miR-338-3p, hsa-miR-6884-5p, hsa-miR-6811-3p, hsa-miR-6722-5p, hsa-miR-548bb-3p, hsa-miR-4480, hsa-miR-26a-5p, hsa-miR-2355-5p, hsa-miR-4537, hsa-miR-6734-3p, hsa-miR-6870-5p, hsa-miR-148b-3p, hsa-miR-548aw, hsa-miR-6879-3p, hsa-miR-143-5p, hsa-miR-6873-5p, hsa-miR-4446-5p,
hsa-miR-6516-5p, hsa-miR-2110, hsa-miR-4723-3p, hsa-miR-3153, hsa-miR-4728-3p, hsa-miR-6800-3p, hsa-miR-511-3p, hsa-miR-6827-3p, hsa-miR-3132, hsa-miR-548b-5p, hsa-miR-301a-3p, hsa-miR-152-3p, hsa-miR-7975, hsa-miR-7977, hsa-miR-30a-5p, hsa-miR-548j-5p, hsa-miR-3913-3p, hsa-miR-4723-5p, hsa-miR-6771-3p, hsa-miR-4787-3p, hsa-miR-3149, hsa-miR-6855-3p, hsa-miR-675-3p, hsa-miR-1273h-5p, hsa-miR-1181,
hsa-miR-136-5p, hsa-miR-548d-5p, hsa-miR-335-3p, hsa-miR-1207-3p, hsa-miR-4712-3p, hsa-miR-4270, hsa-miR-548e-5p, hsa-miR-3171, hsa-miR-1323, hsa-miR-548s, hsa-miR-548as-5p, hsa-miR-548ar-5p, hsa-miR-3652, hsa-miR-7153-3p, hsa-miR-4664-5p, hsa-miR-1228-5p, hsa-miR-3135b, hsa-miR-6832-3p, hsa-miR-636, hsa-miR-6165, hsa-miR-139-5p, hsa-miR-455-3p, hsa-miR-7160-5p, hsa-miR-4494, hsa-miR-4770,
hsa-miR-603, hsa-miR-2114-5p, hsa-miR-3192-5p, hsa-miR-548t-3p, hsa-miR-4794, hsa-miR-4507, hsa-miR-548bb-5p, hsa-miR-6780b-3p, hsa-miR-939-3p, hsa-miR-513a-5p, hsa-miR-665, hsa-miR-377-3p, hsa-miR-4685-3p, hsa-miR-3190-5p, hsa-miR-664a-5p, hsa-miR-6733-5p, hsa-miR-587, hsa-miR-3926, hsa-miR-548i, hsa-miR-548aa, hsa-miR-6074, hsa-miR-1972, hsa-miR-3613-3p, hsa-miR-219a-1-3p, hsa-miR-7157-5p,
hsa-miR-6715b-5p, hsa-miR-548o-3p, hsa-miR-130b-5p, hsa-miR-3929, hsa-miR-6807-5p, hsa-miR-4651, hsa-miR-6838-5p, hsa-miR-6769b-3p, hsa-miR-550a-3-5p, hsa-miR-491-5p, hsa-miR-7110-3p, hsa-miR-4290, hsa-miR-198, hsa-miR-6754-5p, hsa-miR-181a-5p, hsa-miR-4310, hsa-miR-664a-3p, hsa-miR-6780b-5p, hsa-miR-548y, hsa-miR-302f, hsa-miR-125b-5p, hsa-miR-30b-3p, hsa-miR-223-5p, hsa-miR-3689c, hsa-miR-548au-5p,
hsa-miR-6765-3p, hsa-miR-3689a-3p, hsa-miR-3197, hsa-miR-1224-3p, hsa-miR-490-3p, hsa-miR-377-5p, hsa-miR-4687-3p, hsa-miR-4513, hsa-miR-6727-3p, hsa-miR-4684-5p, hsa-miR-6883-5p, hsa-miR-4708-5p, hsa-miR-2277-3p, hsa-miR-4755-5p, hsa-miR-4722-5p, hsa-miR-513b-5p, hsa-miR-342-5p, hsa-miR-1260b, hsa-miR-6808-5p, hsa-miR-450a-1-3p, hsa-miR-190a-5p, hsa-miR-571, hsa-miR-485-5p, hsa-miR-4671-3p, hsa-miR-548ar-3p,
hsa-miR-554, hsa-miR-6072, hsa-miR-4728-5p, hsa-miR-3116, hsa-miR-500a-3p, hsa-miR-6799-5p, hsa-miR-550a-5p, hsa-miR-3689b-3p, hsa-miR-3174, hsa-miR-488-3p, hsa-miR-1292-3p, hsa-miR-6739-5p, hsa-miR-548a-3p, hsa-miR-335-5p, hsa-miR-6749-3p, hsa-miR-6867-5p, hsa-miR-211-5p, hsa-miR-6852-5p, hsa-miR-6773-3p, hsa-miR-6080, hsa-miR-4753-3p, hsa-miR-6747-5p, hsa-miR-6131, hsa-miR-4292, hsa-miR-1197,
hsa-miR-1343-3p, hsa-miR-4789-5p, hsa-miR-6785-5p, hsa-miR-646, hsa-miR-3663-5p, hsa-miR-6829-3p, hsa-miR-4633-3p, hsa-miR-143-3p, hsa-miR-4789-3p, hsa-miR-15a-5p, hsa-miR-4635, hsa-miR-3679-3p, hsa-miR-6513-5p, hsa-miR-548w, hsa-miR-6817-3p, hsa-miR-190b-5p, hsa-miR-551b-5p, hsa-miR-4481, hsa-miR-205-5p, hsa-miR-4510, hsa-miR-4669, hsa-miR-329-3p, hsa-miR-454-3p, hsa-miR-6742-3p, hsa-miR-4725-3p,
hsa-miR-320a-3p, hsa-miR-4287, hsa-miR-450b-5p, hsa-miR-3666, hsa-miR-574-5p, hsa-miR-4295, hsa-miR-30c-2-3p, hsa-miR-6851-5p, hsa-miR-1265, hsa-miR-4662a-5p, hsa-miR-4775, hsa-miR-6890-5p, hsa-miR-5579-5p, hsa-miR-122-5p, hsa-miR-889-5p, hsa-miR-3183, hsa-miR-3657, hsa-miR-3973, hsa-miR-6134, hsa-miR-548ab, hsa-miR-548ac, hsa-miR-760, hsa-miR-4719, hsa-miR-6783-3p, hsa-miR-411-5p,
hsa-miR-340-3p, hsa-miR-26b-5p, hsa-miR-548ak, hsa-miR-1827, hsa-miR-297, hsa-miR-4650-5p, hsa-miR-5582-3p, hsa-miR-7851-3p, hsa-miR-197-5p, hsa-miR-8485, hsa-miR-186-5p, hsa-miR-6812-5p, hsa-miR-6779-5p, hsa-miR-6788-5p, hsa-miR-4712-5p, hsa-miR-6768-5p, hsa-miR-6893-5p, hsa-miR-6514-3p, hsa-miR-627-3p, hsa-miR-524-3p, hsa-miR-4787-5p, hsa-miR-661, hsa-let-7b-5p, hsa-miR-215-3p, hsa-miR-6825-5p,
hsa-miR-3121-3p, hsa-miR-548z, hsa-miR-489-3p, hsa-miR-103a-3p, hsa-miR-548c-3p, hsa-miR-4496, hsa-miR-1260a, hsa-miR-383-3p, hsa-miR-4430, hsa-miR-362-3p, hsa-miR-3133, hsa-miR-6720-3p, hsa-miR-6500-5p, hsa-miR-1247-3p, hsa-miR-4441, hsa-miR-4745-5p, hsa-miR-548c-5p, hsa-miR-7106-5p, hsa-miR-124-3p, hsa-miR-8055, hsa-miR-548o-5p, hsa-miR-4499, hsa-miR-660-3p, hsa-miR-1249-3p, hsa-miR-608,
hsa-miR-6747-3p, hsa-miR-548ap-5p, hsa-miR-218-5p, hsa-miR-548a-5p, hsa-miR-4746-3p, hsa-miR-6891-3p, hsa-miR-130a-3p, hsa-miR-5571-3p, hsa-miR-548f-3p, hsa-miR-195-5p, hsa-miR-7111-5p, hsa-miR-6758-3p, hsa-miR-5585-3p, hsa-miR-6086, hsa-miR-6874-5p, hsa-miR-6861-5p, hsa-miR-5582-5p, hsa-miR-6791-3p, hsa-miR-1277-5p, hsa-miR-3065-5p, hsa-miR-8070, hsa-miR-6793-3p, hsa-miR-4269, hsa-miR-4735-5p, hsa-miR-3122,
hsa-miR-590-3p, hsa-miR-5006-3p, hsa-miR-504-3p, hsa-miR-668-5p, hsa-miR-1228-3p, hsa-miR-548h-3p, hsa-miR-98-5p, hsa-miR-16-5p, hsa-miR-27b-5p, hsa-miR-194-3p, hsa-miR-7847-3p, hsa-miR-10b-5p, hsa-miR-452-3p, hsa-miR-532-3p, hsa-miR-3940-5p, hsa-miR-214-5p, hsa-miR-6737-5p, hsa-miR-6771-5p, hsa-miR-3925-3p, hsa-miR-5693, hsa-miR-301b-3p, hsa-miR-5197-3p, hsa-miR-204-5p, hsa-miR-4646-3p, hsa-miR-6780a-5p,
hsa-miR-4524b-5p, hsa-miR-548am-5p, hsa-miR-4683, hsa-miR-527, hsa-miR-6842-3p, hsa-miR-5698, hsa-miR-6849-3p, hsa-miR-384, hsa-miR-623, hsa-miR-495-3p, hsa-miR-770-5p, hsa-miR-5688, hsa-miR-148a-3p, hsa-miR-6511a-5p, hsa-miR-6868-3p, hsa-miR-4701-5p, hsa-miR-7114-5p, hsa-miR-5186, hsa-miR-650, hsa-miR-197-3p, hsa-miR-5088-3p, hsa-miR-2467-3p, hsa-miR-940, hsa-miR-567, hsa-miR-3612,
hsa-miR-548aq-5p, hsa-miR-485-3p, hsa-miR-5680, hsa-miR-4722-3p
